Organism: Homo sapiens
Source: Harmonizome dataset DisGeNET Gene-Disease Associations
Set type: disease
Association: gene-disease associations curated from genetic association studies
Measurement: genetic association by data aggregation from genome-wide association and other genetic association studies

Genes (47):
UMPS CACNA1H GSTM1 NFE2 ENTPD1 CD46 HFE HBG2 HBG1 HBA1 TNFRSF8 SLC35A2 HBD LCN2 MYB UGT1A4 DHODH SALL1 SLCO6A1 HBA2 ACTB HPGDS UGT1A10 EPO UGT1A3
UGT1A8 CRP UGT1A5 TFRC JAK2 UGT1A1 HAMP UGGT1 SLC40A1 HBB SCD PMCH UGT1A6 GSTA1 GSTK1 UGT1A9 BCL11A CAD CD53 ALAS2 UGT1A7 TFR2

Set: Thalassemia Intermedia
Link: https://www.disgenet.org/browser/0/1/0/C0271979
